Organism: Caenorhabditis elegans
Source: Gene Ontology annotations
Aspect: biological process
Evidence codes: IBA biological aspect of ancestor

Genes annotated directly (1):
- slc-25A10 (Mitochondrial dicarboxylate carrier): involved in, IBA

GO term: thiosulfate transport
The directed movement of thiosulfate into, out of or within a cell, or between cells, by means of some agent such as a transporter or pore.
Identifier: GO:0015709
Synonyms: thiosulphate transport
Parent terms: is a inorganic anion transport; is a sulfur compound transport
